Disease: 3-hydroxy-3-methylglutaryl-CoA lyase deficiency
Species: Xenopus tropicalis
Database: Alliance of Genome Resources disease annotations
Description: An amino acid metabolic disorder characterized by metabolic acidosis without ketonuria, hypoglycemia, and a characteristic pattern of elevated urinary organic acid metabolites, including 3-hydroxy-3-methylglutaric, 3-methylglutaric, and 3-hydroxyisovaleric acids that has material basis in homozygous or compound heterozygous mutation in the HMGCL gene on chromosome 1p36.11.
Identifier: DOID:0070541
Synonyms: 3-hydroxy 3-methyl glutaric aciduria; 3-hydroxy-3-methylglutaric aciduria; 3-hydroxy-3-methylglutaryl-coenzyme A lyase deficiency; 3-hydroxyl 3-methyl glutaric aciduria; deficiency of hydroxymethylglutaryl-CoA lyase; HMGCLD
Parent terms: is a autosomal recessive disease; is a amino acid metabolic disorder
Evidence codes: IEA electronic annotation

Associated genes (2):
- hmgcll1 (3-hydroxy-3-methylglutaryl-CoA lyase like 1): implicated via orthology, IEA based on Y71G12B.10 (Cel)
- hmgcl (3-hydroxy-3-methylglutaryl-CoA lyase): implicated via orthology, IEA based on HMGCL (Hsa), Y71G12B.10 (Cel)
